cap-dependent translation initiation factor activity
Mus musculus, Gene Ontology annotations

A translation initiation factor activity that enables the recognition and binding to the 7-methylguanosine cap structure at the 5' end of eukaryotic mRNAs, promoting ribosome recruitment and assembly and translation initiation in a cap-dependent manner.

Identifier: GO:0160296
Parent terms: is a translation initiation factor activity
Aspect: molecular function
Evidence codes: IEA electronic annotation; ISO sequence orthology

Genes annotated directly (1):
- Eif2s1 (eukaryotic translation initiation factor 2, subunit 1 alpha): enables, IEA; ISO
